Organism: Homo sapiens
Source: DisGeNET, all sources
Class: Sign or Symptom

Score 0.3 or more (2):
- BCHE (butyrylcholinesterase)
- PLAT (plasminogen activator, tissue type)

Score below 0.1, mostly text-mined (4):
- F3 (coagulation factor III, tissue factor)
- GARS1 (glycyl-tRNA synthetase 1)
- GART (phosphoribosylglycinamide formyltransferase, phosphoribosylglycinamide synthetase, phosphoribosylaminoimidazole synthetase)
- TTR (transthyretin)

Disease: Upper Extremity Paresis
UMLS: C0751409
